Relations of Homo sapiens RYR1 in curated interaction databases, through Pathway Commons

RYR1 interacts with AGR2 (BioGRID) [PMID 30575818]; AKAP6 (BioGRID) [PMID 11590243]; ALB (HPRD) [PMID 15174051]; ANK1 (BioGRID) [PMID 7629097]; APOA1 (HPRD) [PMID 15174051]; CACNA1S (HPRD) [PMID 12496092]; CALM1 (BioGRID/HPRD) [PMID 9405457, 11306590, 12509414, 18201104]; CALM2 (BioGRID/HPRD) [PMID 9405457, 11306590, 12509414, 18201104]; CALM3 (BioGRID/HPRD) [PMID 9405457, 11306590, 12509414, 18201104]; CAMK2G (HPRD) [PMID 8380342]; CAV3 (BioGRID) [PMID 23071107]; CTSL (HPRD) [PMID 15174051]; DDX39A (BioGRID) [PMID 32393512]; ESR2 (BioGRID) [PMID 29509190]; FKBP1A (IntAct/DIP/BioGRID/HPRD) [PMID 11171121, 11237759, 11279144, 12704193, 18268335]; FN1 (HPRD) [PMID 15174051]; GRB2 (IntAct) [PMID 17474147]; HOMER1 (BioGRID/HPRD) [PMID 12223488, 12810060]; HOMER2 (BioGRID/HPRD) [PMID 12223488]; HOMER3 (BioGRID/HPRD) [PMID 12223488]; IGHG1 (HPRD) [PMID 15174051]; IGKC (HPRD) [PMID 15174051]; KRT72 (HPRD) [PMID 15174051]; METTL3 (IntAct/BioGRID) [PMID 29507755]; MTDH (BioGRID) [PMID 22199357].
RYR1 interacts with MYOM2 (IntAct/BioGRID) [PMID 23414517]; NCK1 (IntAct) [PMID 17474147]; NR3C1 (BioGRID) [PMID 31182584]; PDE4D (IntAct/DIP) [PMID 18268335]; PDLIM3 (IntAct/BioGRID) [PMID 23414517]; PLCG1 (IntAct) [PMID 17474147]; PPP1CA (IntAct) [PMID 18755143]; PPP2CA (IntAct) [PMID 18755143]; PRKACA (HPRD) [PMID 8380342]; PRKG1 (HPRD) [PMID 8380342]; RNF123 (BioGRID) [PMID 29676528]; RYR2 (BioGRID/HPRD) [PMID 12213830, 14722100]; S100A1 (BioGRID/HPRD) [PMID 9298970]; SERPIND1 (HPRD) [PMID 15174051]; SETX (HPRD) [PMID 15174051]; SOX2 (BioGRID) [PMID 34732716]; TF (IntAct/HPRD) [PMID 15174051]; TOP3B (BioGRID) [PMID 35748872]; TRDN (BioGRID/HPRD) [PMID 7721813, 9890886, 10212196, 11069905, 14638677]; TTN (IntAct/BioGRID) [PMID 23414517]; TTR (HPRD) [PMID 15174051]; TULP3 (IntAct/BioGRID) [PMID 23414517]; UBQLN2 (BioGRID) [PMID 33277362]; UPF1 (HPRD) [PMID 15174051].